mmu-miR-547-3p
Mus musculus, RegNetwork

Targets (189):
Fezf2, C78339, Pnn, Ces1a, Dleu7, Dnajc5g, Capstert, Slc39a10, Ric1, Sertad4b, Polr3a, Ccp110, Spin4, Cd248, D630008O14Rik, Ppp1r12c, Timcc, Ttn, Igsf11, Vamp4, Pik3r4, Psg18, Bhlhb9, Tlk2, Slc61a1,
Arhgap24, Avpr2, Ammecr1l, Magohb, Nhlh2, Vamp3, Eya1, Gpc6, Slc25a25, Gpr39, Relch, Runx1, Capn13, Cyyr1, Tmem179b, Mdh1, Rad17, Irx3, Mmp14, Mybl1, Slco1b2, Phf23, Unc13c, Phaf1, Cad,
St8sia3, Wwp1, Tssk4, Atp2b1, Mafg, Golm2, Mllt3, Luc7l3, Map4k4, Hnrnpa1, Ttr, Zfp655, Hs3st5, Uimc1, Dnajb8, Cib1, Mtf2, Plpp2, Sh3bp5, Emg1, Rbm24, Abraxas2, Myrf, Ylpm1, Enpp2,
Dld, BC013529, Notch3, Zbtb4, Ptprd, Skida1, Zfp866, Gcg, Dyrk1b, Rnf19a, Sybu, AF529169, Homer1, Osbpl11, Brpf3, 4921539E11Rik, Sema5a, B4galnt2, Pals2, Prune1, Carf, Zfhx4, Lsamp, Apool, Wrnip1,
Wapl, Trub1, Arpp21, Fbxl20, Ablim2, B4galt4, Sucla2, Slc17a6, Nipsnap2, St6galnac3, Fhod3, Nell1, Supt4a, Tfg, Ubap2l, Tmem198, Anln, E2f5, Ppp2ca, Etl4, Ppme1, Yipf4, Dus2, Tasp1, BC024479,
Mobp, Ptgfrn, Copb1, Necab3, Creb1, Fcgr2b, Efcab5, Mmp2, Pdpn, Mtus2, Fut9, Adcy2, Sox6, Ltb4r2, Rnf38, Tshz2, Pvalb, Uncx, Kcnk2, Ctr9, Six1, Zfp410, Stard7, Crabp1, Cbx5,
Pafah1b1, Slc35d3, Rev1, Ago2, Klf4, Zfp933, Pggt1b, Rbm25, Gpc3, Lrrn1, Tes, Fgf13, Elavl4, Egr4, Prpf40a, Gpm6b, Pfdn4, Pkig, Sh2d1a, Zkscan2, Rgs1, Zic1, Fbxl3, Rbm26, Tcta,
Bcl7a, Pum1, Rbms1, Pxn, Ube2e3, Ogn, Armcx2, Tnni3k, Gtf2ird1, Mbd1, Cyp7b1, Zfp385a, Vsig1, Pde4b
